# acne

Organism: Homo sapiens
Source: Rat Genome Database disease ontology annotations
Evidence codes: EXP inferred from experiment; IAGP association of genotype and phenotype; IDA direct assay; IEP expression pattern

A sebaceous gland disease characterized by areas of blackheads, whiteheads, pimples, greasy skin, and possibly scarring.

Genes annotated directly (28):
- ABCC9 (ATP binding cassette subfamily C member 9): IAGP from ClinVar PMID:22608503
- BRWD3 (bromodomain and WD repeat domain containing 3): IAGP from ClinVar
- CAT (catalase): IEP PMID:11349462; IEP PMID:16489259 | severity, IEP PMID:23174057
- CTNS (cystinosin, lysosomal cystine transporter): IAGP from ClinVar PMID:12204010
- DNAH11 (dynein axonemal heavy chain 11): IAGP from ClinVar PMID:25741868
- DOCK8 (dedicator of cytokinesis 8): IAGP from ClinVar PMID:25741868
- DSCAM (DS cell adhesion molecule): IAGP from ClinVar
- DYNC2I1 (dynein 2 intermediate chain 1): IAGP from ClinVar PMID:25741868
- EHMT1 (euchromatic histone lysine methyltransferase 1): IAGP from ClinVar PMID:25741868
- FGFR2 (fibroblast growth factor receptor 2): IAGP from ClinVar PMID:10067911
- GRIN2B (glutamate ionotropic receptor NMDA type subunit 2B): IAGP from ClinVar
- IGF1 (insulin like growth factor 1): IDA PMID:21054577; IEP PMID:7608381
- IL17A (interleukin 17A): IEP PMID:23924903
- IL4R (interleukin 4 receptor): IAGP PMID:22705603
- KMT2A (lysine methyltransferase 2A): IAGP from ClinVar PMID:25741868
- MC4R (melanocortin 4 receptor): IAGP from ClinVar PMID:12499395
- MEFV (MEFV innate immunity regulator, pyrin): EXP from CTD PMID:27106250
- NEXMIF (neurite extension and migration factor): IAGP from ClinVar PMID:25741868
- NLRP3 (NLR family pyrin domain containing 3): EXP from CTD PMID:27106250
- NOD2 (nucleotide binding oligomerization domain containing 2): EXP from CTD PMID:27106250
- PSTPIP1 (proline-serine-threonine phosphatase interacting protein 1): EXP from CTD PMID:27106250
- SCN2A (sodium voltage-gated channel alpha subunit 2): IAGP from ClinVar PMID:12620097
- SNAPC4 (small nuclear RNA activating complex polypeptide 4): IAGP from ClinVar PMID:36965478
- STXBP1 (syntaxin binding protein 1): IAGP from ClinVar PMID:25741868
- TLR2 (toll like receptor 2): IEP PMID:18241264 | severity, IEP PMID:20726329 | susceptibility, IAGP PMID:20861605
- TNF (tumor necrosis factor): susceptibility, IAGP PMID:18615253
- TNFRSF1A (TNF receptor superfamily member 1A): IAGP PMID:20556591
- TNFRSF1B (TNF receptor superfamily member 1B): susceptibility, IAGP PMID:20861605

Shown not to apply (2):
- IGF1 : no association, IEP PMID:9347796
- TLR4 (toll like receptor 4)

Further genes annotated to more specific terms (3):
- IL1B (interleukin 1 beta)
- RBP4 (retinol binding protein 4)
- TLR4 (toll like receptor 4)

Identifier: DOID:6543
Synonyms: acne varioliformis; acne vulgaris; frontalis acne
Parent terms: is a Acneiform Eruptions; is a sebaceous gland disease
Child terms with annotated genes: PAPA syndrome (2); Acne Conglobata (1); Retinal Dystrophy, Iris Coloboma, and Comedogenic Acne Syndrome (1)
